Organism: Homo sapiens
Source: Harmonizome dataset CCLE Cell Line Gene Expression Profiles
Set type: cell line
Association: gene-cell line associations by differential expression of gene across cell lines
Measurement: gene expression by microarray

High expression (431):
USP45, WDR17, CR2, IGHV1-46, FAM135B, CABP1, FCER2, NSMCE3, CD48, MS4A1, ARMH3, ZXDB, PDLIM3, TNFSF14, ENTPD1, UNC13C, MIR4500HG, MS4A6E, PIK3R5, PTAFR, SLCO5A1, UBE2E1, OAS2, FHL5, PARP11,
PLEK, LINC00305, PKHD1L1, AK7, BTNL9, FHAD1, SERPINB10, PIK3C3, SELL, TRDV3, SLC6A4, MSL3, USP3, PILRA, SLAMF1, HECW2, HHAT, ERICH1, LINC00173, CLIC6, NCALD, LCAT, IFNA2, C9orf57, HCG22,
RABGAP1L, ZFAT, ALPK1, AUTS2, SIRPG, LINC02909, OTOGL, GPR183, BTLA, NLRP1, PARM1, ALDH1L1, SKAP1, IL7, DNAJB14, SCLT1, HVCN1, COL22A1, NT5DC1, EBI3, SLAIN1, PPARGC1B, KLF8, CHI3L2, WRN,
ANKFN1, MYL1, SPAG11B, NDUFA10, PBX4, CFAP54, CCR7, IGLV1-40, C21orf91-OT1, PTPN22, NXPH1, MRPL19, TLR10, LOC286149, MS4A14, THSD7B, DUSP22, POLK, ANGPTL6, ZBTB32, CHIA, DNASE1L3, RAD9B, C12orf43, GRAP2,
SART3, C21orf91, ATP8A1, MS4A7, LY86-AS1, GPR63, ABCA6, EPHB1, IL4I1, CREB5, ENTHD1, GPATCH11, UBR5, CCDC141, SYNE3, PEX2, PSMB10, CD83, CHRNA6, DUSP2, IL27RA, SGPP2, GABRB2, MYO3B, LINC00158,
UPB1, ISCU, FRMPD3, DNM3, LY86, CFAP47, SRSF10, GCSAM, GAS2, MMP20, FNBP1, FOCAD, FMNL3, GPM6A, IGLL3P, GRID1, NLRP4, RAP2A, C12orf42, CACNA1E, SLC25A46, IKZF2, INTS6L, ZNF275, DENND2D,
UQCRC2, SMARCA5, N4BP2L2-IT2, GEN1, IL21R, LOC100506457, OTP, RGS1, SLCO4C1, CIDEB, PPM1K, UGT2B17, IGSF6, TNFRSF8, GTF2E2, LOC100507250, UST, ANKRD34C, MAP4K1, ADPRH, LOC145474, MORC1, ZC3H7A, STK38L, UBA3,
APOL3, NEBL, RNF19A, MYLK3, GPR174, ABCD2, MIR600HG, CMKLR1, LILRB1, AP3M2, NBEAL2, BMF, EMID1, PIP4K2A, TEC, DENND4A, TTN, IFI44L, FGFR3, LOC100507462, TNFRSF13C, TLK1, TRMT11, CARINH, EFCAB13,
NBN, TACC1, GCN1, RMDN1, SNORA64, LOC100507330, SP140, IFIT3, PNKD, LAMP3, WDR11, VWA8, PPTC7, GUSBP11, MCPH1, CHD2, MARCO, ACADM, PSIP1, TLR7, ALOX5AP, GLDC, NACA, ADAM22, CPNE3,
PSMA8, BMP2K, UVRAG, NACA4P, MAP3K5, NFKBIE, LHX2, IL12B, IRAK4, ATP5MC2, PLAG1, LANCL1, HMX2, LY9, IGLV2-14, NACA2, LY75, FRY, ZFP69B, LAP3, SNORA68, DRAM2, SUSD3, OXCT1, NLRP11,
OMA1, SNX29, SNX11, ITGB7, SCNN1B, TIGD4, LOC100130100, LIAS, RHEBL1, RASAL3, PRKCH, ADA2, CBX3P2, P2RY10, LCN10, RPL8, PLEKHH3, REPS2, RILPL2, EGR2, MON2, TIFA, ALG10B, HMGN5, CD58,
NRG2, AKAP13, CD300A, USP48, TNFAIP8, HCG26, CACNB4, PPP1R1C, RUNX3, PIK3R6, IGLV5-45, TRIM35, SNX4, C6orf58, CNBD1, LETMD1, SAMD13, COL9A2, GDF11, IL23R, MTCP1, IL2RB, UFL1, TRAJ41, PATL2,
CC2D2B, CASP1, PTPN6, PPM1M, ERMN, CPNE5, FGR, SHMT2, ZNF267, ZC2HC1B, HERC1, DDX54, CYP19A1, ERAP1, HOXC5, ACY3, CEP290, STK31, CFAP70, LYSMD2, LRCH1, TRAF3IP3, UBE2E2, TEX9, JSRP1,
SLAMF6, ABI1, RHOH, DENND1C, TNFRSF10A-DT, ERC2, TULP2, SLAMF7, ZC3H12D, PROSER1, RIC1, SIDT1, HSPA4L, TXLNB, POPDC2, EEA1, GPCPD1, C14orf93, SYT6, CCL4, PCGF5, FCGR2B, PRKCB, ST3GAL2, DCAF17,
CXorf38, TNFRSF17, SMARCA2, APOBEC3G, CYP2C19, MIA2, CD53, RPL11, MX2, FCER1A, ZDBF2, DMD, UBE2N, TLR1, MTHFD1L, TNFRSF13B, SMC6, STAT6, LOC401320, C11orf65, PMAIP1, LAIR2, MIR155HG, BORCS5, TMA16,
MYCBP2, FBXL4, KCNJ5-AS1, STAT2, SSH2, TTF2, ZNF518A, OSBPL9, TRIM66, BCLAF3, CLEC16A, EVI2B, MEOX1, TRAC, BCL2A1, PUS10, ZNF589, PPM1A, KLHL6, CEP152, PVT1, RIPK2, MFSD11, CTNNA2, TICAM1,
EPSTI1, DNAI3, AMPD1, EIF3E, LTA, GPR15, RAPGEF2, EPM2A, PTP4A3, GPRC5D, KDM4C, KNTC1, NDUFB4, HOXC4, CD40, STAG3, BLK, ZCCHC8, CBLN3, DTX4, CCL5, ZUP1, MED26, HLA-DQB1, ACCS,
PIK3AP1, SCARNA2, HLA-DRB6, TRIM25, ATXN1, DDHD1

Low expression (428):
DRC4, ZNF629, TYRO3, EMILIN3, NPPB, CNN1, VAT1, TEF, SHB, B3GLCT, SCCPDH, MPHOSPH6, ROGDI, ZBTB47, TMEM74B, BCL7C, HTR1D, PKNOX2, CFAP157, LOC100268168, RCN2, LPP-AS2, HOXD3, IDH3G, CT83,
B3GNT4, SOX15, ACVR1B, LLGL1, HPCAL1, DIRC3, KLF11, CRAT, ITPRIPL2, ZNF395, ALPL, BCAP31, SPATA3, CCNQ, GSK3A, MBD3L1, TTC36, CAPN5, MOCS3, BAIAP2, MYOZ1, SNX9, PRKN, PGM5, RILPL1,
LOC286370, FMR1, EFHC2, GPR153, BZW2, LOC100129550, ACE, SLC36A4, L1CAM, PCDHA2, MYL2, DLL3, SEPTIN4, ARHGAP5-AS1, SHC3, LOC100506929, GNGT1, LINGO1, IL31RA, TMEM219, OSGIN1, LOC284080, POM121L9P, SNX33, RUSC2,
PROCA1, KDM5B, CLDN2, GARIN4, CD14, LMTK1, SEMA4F, ADGRB2, SLC25A29, ECHDC2, PADI1, DSCR10, PCSK1N, ANKMY2, BOC, CASKIN2, NAT8, TBXA2R, LY6G6C, IFT70A, WDFY3-AS2, MAP3K20, LOC100271832, RAB17, RAB11FIP5,
WFDC3, PCED1A, ZNF436, SNTA1, KIAA1671, DOK4, CHCHD6, NLGN2, TACC2, SLC34A3, FHL3, PTK7, MIR3936HG, NOTCH3, DIRAS3, CD34, RILP, SLC7A8, LAPTM4A, LOC100505478, TMEM255B, ZNF625, TUBB3, NHSL3, TOX3,
SHC2, CTSB, OSBPL10, SLC41A1, MTSS2, NAT2, SMCP, DMGDH, RAB12, CCDC170, CCKBR, PRKG1, MMP15, SP5, WNT8B, PANX2, TBX1, MEA1, CRTAP, PRAF2, NPM2, SPHAR, SACK1H, SFT2D3, ANKS6,
LOC100506504, SLC48A1, RTN4R, LPL, CIRBP-AS1, KIF1A, SH3PXD2B, SPAM1, MID2, NECAB3, FGFRL1, LY6G6D, PCYOX1, LOC100507054, RHCG, TBXT, EFNB3, GUCY1B2, RTL6, MST1R, ATRNL1, ZNF473CR, NPHP3-AS1, KRTAP1-1, CCDC13,
THAP7-AS1, ADIRF, KERA, MXRA7, TPD52L3, SERPINB6, CTDSPL, MOSPD3, SORBS3, ARG1, PCDHB9, ACOX1, CCDC85C, ZNF287, FRMD5, HYAL2, AADAT, TVP23C, KIAA0825, ARL10, ARHGAP39, PHKG1, PLAUR, UBOX5, RASGEF1B,
VPS37D, APLNR, SUSD2, C1orf198, KRABD3, FNDC4, SPATA13, FEZF2, LAPTM4B, AHNAK2, LINC02875, GDE1, KNG1, CFAP91, WT1-AS, REEP2, LINC01558, ACTN1, KLHL31, PDK2, RNF17, ZNF425, TLE1, CDX1, PNPLA2,
SLC49A4, ADCY9, RIPOR1, PLXNB1, ZNF750, JADE3, PRSS33, SYT2, GJA3, CHRND, EGFR, FBXO2, FAM66C, RASGRF1, PWRN2, C10orf53, HOXD10, SHROOM1, SPEG, SMIM5, ZC3HAV1L, BACE1, TMEM223, TXNDC2, YAE1,
LMX1A, TMEM44, SP7, PPARA, SELENON, HTR7P1, SCN1B, EGLN1, PLCB2, MICALL2, MTCL3, MLIP, RGS9BP, AFF4, TM4SF5, KIF3C, MEGF9, PLCB3, FGF18, PPDPF, IFTAP, KRABD4, ZNF669, CTSW, ZACN,
DCSTAMP, TEX38, ITM2B, IGSF1, DNAJC27-AS1, HDAC11, MEIS3, SLC6A1, TCFL5, EMX2OS, TMIE, SERAC1, CRYGN, LVRN, FAM151A, KIF16B, RAB3A, HOXA6, HAGLR, C1orf210, DCHS1, SYS1, SNHG28, SYT7, NDUFV3,
CMTM7, KRTAP8-1, TLCD5, SDR16C5, FERD3L, LINC00615, GNA14, IRAG1, ENPEP, LOC145837, GMPR, PALM, LMLN, CCL11, PTCHD4, OSBP2, IFNL1, RNF215, CERS2, PPP1R14A, MATCAP2, FLJ20712, CPNE2, TSC22D1, LTC4S,
PDIA2, NCS1, C5orf47, FOLR3, ANKRD55, TNNT2, NECTIN2, DPPA2, CCDC120, CITED4, BARHL1, BEST2, LAMA4, GUCY2D, COMMD4, GTF2IRD1, FBXO15, TMEM234, HOXD1, TCN2, RAB26, COPS6, PRSS55, SMOX, DHRS9,
STPG3, LPP, KLC3, COMMD9, LMF2, S100A13, CRYBA1, TSPAN13, LRRC37A3, ZNF649, LOC100379224, PCDHB11, LOC100506014, ENAH, SAXO5, DRC9, MIMS2, ALDH3A1, RGS12, MRAP2, RNF133, TNS2, SAMD15, OAT, KLHDC1,
HSD3B7, DENND10P1, FER1L5, LOC100506319, CETN2, LINC00261, HMHB1, HSPB6, SULT1A2, PSG3, GPR52, OR10H3, SPACA4, EGR4, MESP2, EXOC3L1, ROR2, LOC728819, GPR3, SPATA16, IL11, MGAT5B, VANGL1, MOB1B, DBN1,
DENND2A, HYKK, SALL2, HOXB5, SEMA6C, RAB40B, C2orf72, SHD, ADAMTSL5, LOC441204, TRH, IFNA6, PHETA1, ZNF311, FGFBP3, APH1B, RBP4, OPALIN, RPH3AL, HPSE2, NKX2-1, CLCN2, A2M, ARID5B, LRP11,
CYGB, GCNT4, CTIF

Gene list: KMS18
cell line derived from haematopoietic and lymphoid tissue (Cancer Cell Line Encyclopedia)
